Organism: Homo sapiens
Source: miEAA, NPInter precursor

microRNAs (5):
- hsa-mir-206
- hsa-mir-30c-1
- hsa-mir-32
- hsa-mir-411
- hsa-mir-6807

microRNA set: TRA2B
